# Focal manual automatism seizure

Organism: Homo sapiens
Source: Human Phenotype Ontology gene annotations

A type of focal automatism seizure characterized by manual automatisms at onset.

Genes with this phenotype in their diseases (4):
- ATP1A2 (ATPase Na+/K+ transporting subunit alpha 2): Familial or sporadic hemiplegic migraine (ORPHA:569, frequent)
- CACNA1A (calcium voltage-gated channel subunit alpha1 A): Familial or sporadic hemiplegic migraine (ORPHA:569, frequent)
- PRRT2 (proline rich transmembrane protein 2): Familial or sporadic hemiplegic migraine (ORPHA:569, frequent)
- SCN1A (sodium voltage-gated channel alpha subunit 1): Familial or sporadic hemiplegic migraine (ORPHA:569, frequent)

Identifier: HP:0032900
Parent terms: is a Focal automatism seizure
